# Regulatory T(Treg) cell, Undefined, Colorectal cancer liver metastasis

Organism: Homo sapiens
Source: CellMarker 2.0
Tissue: Undefined
Condition: Colorectal cancer liver metastasis

Marker genes (1):
- FOXP3 (forkhead box P3): experiment (PMID 34417225)

Cell Ontology: CL:0000815
Papers: Spatiotemporal Immune Landscape of Colorectal Cancer Liver Metastasis at Single-Cell Level. Cancer discovery 2021 (PMID 34417225)
